# lipophagy

Organism: Mus musculus
Source: Gene Ontology annotations
Aspect: biological process
Evidence codes: IEA electronic annotation; IMP mutant phenotype; ISO sequence orthology

The selective degradation of lipid droplets by macroautophagy.

Genes annotated directly (4):
- Aup1 (ancient ubiquitous protein 1): involved in, IEA; ISO
- Pdzd8 (PDZ domain containing 8): involved in, IMP PMID:36465123
- Rab7 (RAB7, member RAS oncogene family): involved in, IMP PMID:23708524
- Spart (spartin): involved in, IMP PMID:37443287; IEA; ISO

Identifier: GO:0061724
Parent terms: is a macroautophagy
